synaptic vesicle coating
Rattus norvegicus, Gene Ontology annotations

The formation of clathrin coated pits in the presynaptic membrane endocytic zone, triggered by the presence of high concentrations of synaptic vesicle components. This process leads to, but does not include budding of the membrane to form new vesicles.

Identifier: GO:0016183
Parent terms: is a vesicle coat assembly; part of synaptic vesicle budding from presynaptic endocytic zone membrane
Aspect: biological process
Evidence codes: NAS non-traceable author statement

Genes annotated directly (1):
- Cltb (clathrin, light chain B): involved in, NAS PMID:3563513
